Organism: Homo sapiens
Source: Harmonizome
Statements describing functions of genes distilled from biomedical publications

## mpb83
Genes: MMP9, TLR2

## sebumspecific
Genes: MC1R, MC5R

## apolf
Genes: HIF1A, NEWENTRY

## densityinduced
Genes: AKT1, DDIT4, HIF1A, PIK3CA, SP1

## worldclass
Genes: ACE, ACTN3

## psdirect
Genes: F10, PROS1

## fshbeta
Genes: FOXL2, FSHB

## lowflow
Genes: AGTR1, NOS1, NOS3, NPPB

## ruvblike
Genes: ILK, MLLT3, RUVBL2

## gcase
Genes: GBA1, ITCH, PRKN, SCARB2

## stat5mediated
Genes: CPAP, STAP2, STAT5A, STAT5B

## startgaps
Genes: CDC42, RHOA

## flsin
Genes: VIP, VIPR2

## fro
Genes: MTOR, RARB, SLC5A5, TSHR

## hypa
Genes: HTT, PRPF40A

## pivot
Genes: AGTR1, APTX, CFTR, GLUD2, SLC9A1

## uptaking
Genes: CD36, MERTK, MSR1, PROS1

## junctionlike
Genes: ATRX, EME1, GJA1, MUS81

## ccl2producing
Genes: CD14, FCGR3A

## brf
Genes: ZFP36, ZFP36L1, ZFP36L2

## lassb
Genes: NFE2L2, SSB, TRIM21, RO60

## amnions
Genes: PTGS2, SPHK1

## typep53
Genes: MIR145, TP53

## allowance
Genes: HP, MTHFR, SYNE1

## athanogene
Genes: BAG5, BAG6, GET4, UBL4A

## mrtfsrf
Genes: MIR1-1, MRTFA, MRTFB, SRF

## denoting
Genes: FMR1, TNFRSF11B, TNFSF11, TNFSF13, TNFSF13B

## averaging
Genes: CD4, CFTR

## il10expressing
Genes: IFNG, IL10, TNF

## enos4ab
Genes: NOS3, PPARG


Collection: GeneRIF Biological Term Annotations
